Organism: Pseudomonas aeruginosa PAO1
Source: Gene Ontology annotations
Aspect: molecular function
Evidence codes: IBA biological aspect of ancestor; IEA electronic annotation

Genes annotated directly (1):
- metXS: enables, IBA; IEA

GO term: homoserine O-acetyltransferase activity
Catalysis of the reaction: L-homoserine + acetyl-CoA = O-acetyl-L-homoserine + CoA.
Identifier: GO:0004414
Parent terms: is a O-acetyltransferase activity
